# axonal growth cone (GO:0044295)

Organism: Drosophila melanogaster
Source: FlyEnrichr library GO Cellular Component 2018
Set type: genes annotated to a Gene Ontology cellular component

Genes (14):
- robo1 (roundabout 1)
- NetA (Netrin-A)
- kra (krasavietz)
- Trim9 (Tripartite motif containing 9)
- Rtnl1 (Reticulon-like1)
- fra (frazzled)
- Itpr (Inositol 1,4,5,-trisphosphate receptor)
- DAAM (Dishevelled Associated Activator of Morphogenesis)
- Eb1 (Eb1)
- NetB (Netrin-B)
- shot (short stop)
- CLIP-190 (Cytoplasmic linker protein 190)
- erm (earmuff)
- Con (Connectin)
